Phenotype: normal vacuolar leucine level
Species: Schizosaccharomyces pombe
Database: PomBase single-locus phenotype annotations
Description: A cell phenotype observed in the vegetative growth phase of the life cycle in which the amount of L-leucine measured in the vacuole is normal (i.e. indistinguishable from wild type).
Identifier: FYPO:0001631
Synonyms: normal level of leucine in vacuole; normal vacuolar L-leucine level; normal vacuolar leucine level during vegetative growth
Parent terms: is a normal level of substance in vacuole; is a normal cellular leucine level

Genes whose perturbation gives this phenotype (2):
- vma1 (V-type ATPase V1 domain-containing subunit A): vma1delta (deletion, Substance quantification) PMID:19734666
- atg22 (vacuolar amino acid transmembrane transporter Atg22): atg22delta (deletion, Substance quantification) PMID:21307582
